BTRC (Homo sapiens): relations recorded in MSigDB transcription factor motif sets

BTRC has its expression controlled by CRX; FOXN1; GATA1; LEF1; NF1; RFX1; SP1; STAT5A; YY1; ZBTB14.